Organism: Homo sapiens
Source: TransmiR v3, ChIP-seq

Level 1: binding at a predicted promoter (201):
hsa-let-7e, hsa-mir-10392, hsa-mir-10393, hsa-mir-10394, hsa-mir-10395, hsa-mir-10397, hsa-mir-10399, hsa-mir-10525, hsa-mir-11401, hsa-mir-1179, hsa-mir-1183, hsa-mir-1184-1, hsa-mir-12119, hsa-mir-12122, hsa-mir-12127, hsa-mir-12128, hsa-mir-12130, hsa-mir-12136, hsa-mir-1225, hsa-mir-1233-1, hsa-mir-1234, hsa-mir-1237, hsa-mir-125a, hsa-mir-1271, hsa-mir-1289-1,
hsa-mir-1294, hsa-mir-1296, hsa-mir-1301, hsa-mir-1302-10, hsa-mir-1302-3, hsa-mir-141, hsa-mir-142, hsa-mir-146b, hsa-mir-15a, hsa-mir-16-1, hsa-mir-17, hsa-mir-1843, hsa-mir-185, hsa-mir-18a, hsa-mir-195, hsa-mir-197, hsa-mir-19a, hsa-mir-19b-1, hsa-mir-200c, hsa-mir-20a, hsa-mir-21, hsa-mir-219a-1, hsa-mir-22, hsa-mir-23a, hsa-mir-23b,
hsa-mir-24-1, hsa-mir-24-2, hsa-mir-2467, hsa-mir-26b, hsa-mir-27a, hsa-mir-27b, hsa-mir-2861, hsa-mir-3124, hsa-mir-3132, hsa-mir-3134, hsa-mir-3135a, hsa-mir-3143, hsa-mir-3171, hsa-mir-3178, hsa-mir-3180-1, hsa-mir-3180-2, hsa-mir-3180-3, hsa-mir-3180-4, hsa-mir-3180-5, hsa-mir-3184, hsa-mir-3198-1, hsa-mir-3200, hsa-mir-3202-1, hsa-mir-3202-2, hsa-mir-337,
hsa-mir-339, hsa-mir-33b, hsa-mir-3609, hsa-mir-3613, hsa-mir-3661, hsa-mir-378a, hsa-mir-3908, hsa-mir-3913-1, hsa-mir-3913-2, hsa-mir-3940, hsa-mir-3960, hsa-mir-3978, hsa-mir-4256, hsa-mir-4263, hsa-mir-4308, hsa-mir-4440, hsa-mir-4441, hsa-mir-4442, hsa-mir-4449, hsa-mir-4486, hsa-mir-4489, hsa-mir-4496, hsa-mir-4508, hsa-mir-4514, hsa-mir-4516,
hsa-mir-4522, hsa-mir-4530, hsa-mir-4536-1, hsa-mir-4536-2, hsa-mir-4632, hsa-mir-4638, hsa-mir-4659b, hsa-mir-4660, hsa-mir-4664, hsa-mir-4667, hsa-mir-4687, hsa-mir-4690, hsa-mir-4710, hsa-mir-4712, hsa-mir-4713, hsa-mir-4716, hsa-mir-4728, hsa-mir-4737, hsa-mir-4741, hsa-mir-4753, hsa-mir-4754, hsa-mir-4755, hsa-mir-4757, hsa-mir-4761, hsa-mir-4793,
hsa-mir-4794, hsa-mir-4796, hsa-mir-4800, hsa-mir-497, hsa-mir-4999, hsa-mir-5004, hsa-mir-5087, hsa-mir-5188, hsa-mir-5189, hsa-mir-5194, hsa-mir-548e, hsa-mir-548f-3, hsa-mir-548o, hsa-mir-548s, hsa-mir-5584, hsa-mir-563, hsa-mir-564, hsa-mir-568, hsa-mir-5684, hsa-mir-5692c-2, hsa-mir-5696, hsa-mir-5698, hsa-mir-5787, hsa-mir-6073, hsa-mir-6077,
hsa-mir-6081, hsa-mir-612, hsa-mir-6132, hsa-mir-639, hsa-mir-649, hsa-mir-6504, hsa-mir-651, hsa-mir-6511a-2, hsa-mir-652, hsa-mir-6529, hsa-mir-658, hsa-mir-661, hsa-mir-665, hsa-mir-6716, hsa-mir-6721, hsa-mir-6736, hsa-mir-6737, hsa-mir-6740, hsa-mir-6753, hsa-mir-6754, hsa-mir-6762, hsa-mir-6770-2, hsa-mir-6775, hsa-mir-6777, hsa-mir-6796,
hsa-mir-6799, hsa-mir-6810, hsa-mir-6821, hsa-mir-6825, hsa-mir-6849, hsa-mir-6859-1, hsa-mir-6859-2, hsa-mir-6892, hsa-mir-6893, hsa-mir-7-2, hsa-mir-7112, hsa-mir-760, hsa-mir-7705, hsa-mir-7846, hsa-mir-7854, hsa-mir-7976, hsa-mir-8075, hsa-mir-8076, hsa-mir-8089, hsa-mir-9-3, hsa-mir-922, hsa-mir-92a-1, hsa-mir-937, hsa-mir-939, hsa-mir-9898,
hsa-mir-99b

Level 2: binding at a promoter supported by high-throughput data (394):
hsa-mir-6125, hsa-mir-454, hsa-mir-425, hsa-mir-5706, hsa-mir-6862-2, hsa-mir-4517, hsa-mir-7106, hsa-mir-6508, hsa-mir-6769a, hsa-mir-6734, hsa-mir-6864, hsa-mir-4639, hsa-mir-6729, hsa-mir-3692, hsa-mir-4750, hsa-mir-4458, hsa-mir-4762, hsa-mir-3662, hsa-mir-126, hsa-mir-4326, hsa-mir-1236, hsa-mir-3653, hsa-mir-6079, hsa-mir-16-2, hsa-mir-450a-2,
hsa-mir-6812, hsa-mir-6770-1, hsa-mir-5094, hsa-mir-30e, hsa-mir-4748, hsa-mir-30c-1, hsa-mir-567, hsa-mir-6831, hsa-mir-378j, hsa-mir-98, hsa-mir-3656, hsa-mir-943, hsa-mir-4519, hsa-mir-643, hsa-mir-558, hsa-mir-340, hsa-mir-182, hsa-mir-3177, hsa-mir-4784, hsa-mir-942, hsa-mir-940, hsa-mir-1322, hsa-mir-4680, hsa-mir-4435-1, hsa-mir-6075,
hsa-mir-6515, hsa-mir-6806, hsa-mir-4453, hsa-mir-5088, hsa-mir-7108, hsa-mir-3140, hsa-mir-33a, hsa-mir-580, hsa-mir-6894, hsa-mir-130b, hsa-mir-6865, hsa-mir-6833, hsa-mir-5585, hsa-mir-3150a, hsa-mir-1256, hsa-mir-7109, hsa-mir-6505, hsa-mir-548al, hsa-mir-6776, hsa-mir-548o-2, hsa-mir-3942, hsa-mir-4751, hsa-mir-1302-5, hsa-mir-26a-2, hsa-mir-1303,
hsa-mir-597, hsa-mir-1226, hsa-mir-324, hsa-mir-6848, hsa-mir-3680-2, hsa-mir-6844, hsa-mir-2909, hsa-mir-5690, hsa-mir-6851, hsa-mir-6739, hsa-mir-4647, hsa-mir-593, hsa-mir-4804, hsa-mir-1255b-2, hsa-mir-361, hsa-mir-4721, hsa-mir-6834, hsa-mir-92b, hsa-mir-4515, hsa-mir-4295, hsa-mir-3607, hsa-mir-4666a, hsa-mir-6839, hsa-mir-6772, hsa-mir-6768,
hsa-mir-4745, hsa-mir-6755, hsa-mir-6789, hsa-mir-4738, hsa-mir-1290, hsa-mir-629, hsa-mir-640, hsa-mir-140, hsa-mir-1292, hsa-mir-3657, hsa-mir-4782, hsa-mir-3121, hsa-mir-5695, hsa-mir-6832, hsa-mir-5089, hsa-mir-6818, hsa-mir-4727, hsa-mir-4459, hsa-mir-4470, hsa-mir-6824, hsa-mir-6761, hsa-mir-6781, hsa-mir-183, hsa-mir-3192, hsa-mir-3655,
hsa-mir-4315-2, hsa-mir-4655, hsa-mir-1539, hsa-mir-1248, hsa-mir-6771, hsa-mir-6133, hsa-mir-3162, hsa-mir-4306, hsa-mir-877, hsa-mir-4467, hsa-mir-5047, hsa-mir-3146, hsa-mir-1278, hsa-mir-3198-2, hsa-mir-636, hsa-mir-4707, hsa-mir-4642, hsa-mir-148b, hsa-mir-106b, hsa-mir-6514, hsa-mir-611, hsa-mir-6877, hsa-mir-6830, hsa-mir-6890, hsa-mir-4769,
hsa-mir-6816, hsa-mir-3917, hsa-mir-6070, hsa-mir-128-1, hsa-mir-548aw, hsa-mir-8055, hsa-mir-15b, hsa-mir-6779, hsa-mir-632, hsa-mir-6803, hsa-mir-638, hsa-mir-7110, hsa-mir-93, hsa-mir-6879, hsa-mir-301a, hsa-mir-4641, hsa-mir-6797, hsa-mir-4706, hsa-mir-3160-1, hsa-mir-7-1, hsa-mir-4285, hsa-mir-6854, hsa-mir-4663, hsa-mir-4644, hsa-mir-626,
hsa-mir-933, hsa-mir-3651, hsa-mir-30b, hsa-mir-1273c, hsa-mir-4774, hsa-mir-5187, hsa-mir-548l, hsa-mir-6738, hsa-mir-581, hsa-mir-4504, hsa-mir-6859-3, hsa-mir-6770-3, hsa-mir-548u, hsa-mir-4258, hsa-mir-4779, hsa-mir-623, hsa-let-7f-1, hsa-mir-1307, hsa-mir-6790, hsa-mir-1914, hsa-mir-6885, hsa-mir-6735, hsa-mir-648, hsa-mir-3677, hsa-mir-5091,
hsa-mir-4511, hsa-mir-30d, hsa-mir-664a, hsa-mir-3691, hsa-mir-6835, hsa-mir-4803, hsa-mir-6866, hsa-mir-4677, hsa-mir-3654, hsa-mir-1285-1, hsa-mir-544b, hsa-mir-4695, hsa-mir-6801, hsa-mir-3115, hsa-mir-659, hsa-mir-2110, hsa-mir-1244-1, hsa-mir-6798, hsa-mir-3618, hsa-mir-4781, hsa-mir-1291, hsa-mir-320a, hsa-mir-4765, hsa-mir-3165, hsa-mir-647,
hsa-mir-4435-2, hsa-mir-6889, hsa-mir-671, hsa-mir-1306, hsa-mir-6868, hsa-mir-6807, hsa-mir-7113, hsa-mir-616, hsa-mir-6850, hsa-mir-5697, hsa-mir-96, hsa-mir-4498, hsa-mir-6786, hsa-mir-191, hsa-mir-101-1, hsa-mir-555, hsa-mir-151a, hsa-mir-6793, hsa-mir-4723, hsa-mir-6862-1, hsa-mir-4786, hsa-mir-3671, hsa-mir-3610, hsa-mir-6804, hsa-mir-589,
hsa-mir-1180, hsa-mir-1227, hsa-mir-4744, hsa-mir-569, hsa-let-7i, hsa-mir-1273d, hsa-let-7f-2, hsa-mir-6511b-1, hsa-mir-6512, hsa-mir-499a, hsa-mir-591, hsa-mir-6855, hsa-mir-4730, hsa-mir-3064, hsa-mir-6727, hsa-mir-3128, hsa-mir-6895, hsa-mir-3611, hsa-mir-4771-2, hsa-mir-6802, hsa-mir-590, hsa-let-7a-1, hsa-mir-3136, hsa-mir-326, hsa-mir-6856,
hsa-mir-769, hsa-mir-7111, hsa-mir-4685, hsa-mir-6780b, hsa-mir-1178, hsa-mir-3652, hsa-mir-301b, hsa-mir-6743, hsa-mir-1288, hsa-mir-424, hsa-mir-3122, hsa-mir-6837, hsa-mir-3130-2, hsa-mir-550a-2, hsa-mir-548at, hsa-mir-1343, hsa-mir-6511a-1, hsa-mir-6878, hsa-mir-3667, hsa-mir-25, hsa-mir-186, hsa-mir-3916, hsa-mir-6511b-2, hsa-mir-5090, hsa-mir-4691,
hsa-mir-1825, hsa-mir-6501, hsa-mir-3605, hsa-mir-6873, hsa-mir-6817, hsa-mir-4479, hsa-mir-4646, hsa-mir-6741, hsa-mir-6884, hsa-mir-4749, hsa-mir-553, hsa-mir-5010, hsa-mir-6875, hsa-mir-423, hsa-mir-6733, hsa-mir-1281, hsa-mir-1304, hsa-mir-4742, hsa-mir-3909, hsa-mir-3153, hsa-mir-1908, hsa-mir-586, hsa-mir-664b, hsa-mir-6728, hsa-mir-8077,
hsa-mir-6759, hsa-mir-6767, hsa-mir-4434, hsa-mir-505, hsa-mir-2278, hsa-mir-6853, hsa-mir-5009, hsa-mir-4659a, hsa-mir-6846, hsa-mir-103a-2, hsa-mir-542, hsa-mir-4512, hsa-mir-562, hsa-mir-6748, hsa-mir-4523, hsa-mir-6857, hsa-mir-644a, hsa-mir-762, hsa-mir-4444-1, hsa-mir-6805, hsa-mir-5581, hsa-mir-3680-1, hsa-mir-6826, hsa-mir-6766, hsa-mir-4657,
hsa-mir-5000, hsa-mir-6726, hsa-mir-2277, hsa-mir-630, hsa-mir-6751, hsa-mir-6785, hsa-mir-6822, hsa-mir-548d-1, hsa-mir-503, hsa-mir-7851, hsa-mir-320b-2, hsa-mir-6840, hsa-mir-761, hsa-mir-450a-1, hsa-mir-548t, hsa-mir-5001, hsa-mir-3912, hsa-mir-6758, hsa-mir-103a-1, hsa-mir-6516, hsa-let-7d, hsa-mir-6852, hsa-mir-4720, hsa-mir-3620, hsa-mir-3163,
hsa-mir-6783, hsa-mir-3157, hsa-mir-4651, hsa-mir-450b, hsa-mir-3658, hsa-mir-6719, hsa-mir-6836, hsa-mir-101-2, hsa-mir-3684, hsa-mir-5582, hsa-mir-6747, hsa-mir-1254-1, hsa-mir-6847, hsa-mir-1293, hsa-mir-6882, hsa-mir-4448, hsa-mir-4658, hsa-mir-6874, hsa-mir-6752

Transcription factor: EP400 (E1A binding protein p400)
